# diphthine methylesterase activity

Organism: Mus musculus
Source: Gene Ontology annotations
Aspect: molecular function
Evidence codes: IEA electronic annotation

Catalysis of the reaction: diphthine methyl ester + H2O = diphthine + H+ + methanol.

Genes annotated directly (1):
- Dph7 (diphthamine biosynethesis 7): enables, IEA

Identifier: GO:0061685
Parent terms: is a carboxylic ester hydrolase activity
